Organism: Homo sapiens
Source: Harmonizome

B4GALNT2, CSGALNACT1, EXTL2 (udp-n-acetylgalactosamine metabolic process; The chemical reactions and pathways involving UDP-N-acetylgalactosamine, a substance composed of N-acetylgalactosamine, a common structural unit of oligosaccharides, in glycosidic linkage with uridine diphosphate. (Gene Ontology, GO_0019276))
POR (cellular organofluorine metabolic process; The chemical reactions and pathways involving organofluorine compounds, as carried out by individual cells. (Gene Ontology, GO_0090346))
PDCL (heterotrimeric g-protein complex assembly; The aggregation, arrangement and bonding together of a set of components to form a heterotrimeric G-protein complex. (Gene Ontology, GO_1902605))
GLO1, GPI, PARK7 (methylglyoxal metabolic process; The chemical reactions and pathways involving methylglyoxal, CH3-CO-CHO, the aldehyde of pyruvic acid. (Gene Ontology, GO_0009438))
MDM2, TSPO (response to vitamin b1; Any process that results in a change in state or activity of a cell or an organism (in terms of movement, secretion, enzyme production, gene expression, etc.) as a result of a vitamin B1 stimulus. (Gene Ontology, GO_0010266))
FN1, ITGB1, PKD1, VWA2 (calcium-independent cell-matrix adhesion; The binding of a cell to the extracellular matrix via adhesion molecules that do not require the presence of calcium for the interaction. (Gene Ontology, GO_0007161))
ORMDL1, ORMDL2, PRKAA1 (negative regulation of sphingolipid biosynthetic process; Any process that decreases the rate, frequency or extent of sphingolipid biosynthesis. Sphingolipid biosynthesis is the chemical reactions and pathways resulting in the formation of sphingolipids, any of a class of lipids containing the long-chain amine diol sphingosine or a closely related base (a sphingoid). (Gene Ontology, GO_0090155))
TSHZ3 (ureteric peristalsis; A wavelike sequence of involuntary muscular contraction and relaxation that passes along the ureter, impelling the contents onwards. The ureter is one of a pair of thick-walled tubes that transports urine from the kidney pelvis to the urinary bladder. (Gene Ontology, GO_0072105))
PARK7 (positive regulation of dopamine biosynthetic process; Any process that activates or increases the frequency, rate or extent of dopamine biosynthetic process. (Gene Ontology, GO_1903181))
SLC13A5 (succinate transmembrane transport; A process in which a succinate ion is transported from one side of a membrane to the other by means of some agent such as a transporter or pore. (Gene Ontology, GO_0071422))
ACOT7, OXSM (medium-chain fatty acid biosynthetic process; The chemical reactions and pathways resulting in the formation of any fatty acid with a chain length of between C6 and C12. (Gene Ontology, GO_0051792))
KANK1 (negative regulation of lamellipodium morphogenesis; Any process that stops, prevents or reduces the frequency, rate or extent of lamellipodium morphogenesis. (Gene Ontology, GO_2000393))
SLC35B4 (udp-xylose transport; The directed movement of UDP-xylose into, out of or within a cell, or between cells, by means of some agent such as a transporter or pore. UDP-xylose is a substance composed of xylose in glycosidic linkage with uridine diphosphate. (Gene Ontology, GO_0015790))
AHCY, DNMT3A, DNMT3B, OCLN (s-adenosylhomocysteine metabolic process; The chemical reactions and pathways involving S-adenosylhomocysteine; the L-enantiomer is formed from S-adenosylmethionine and is a strong inhibitor of S-adenosylmethionine-mediated methylation reactions. It can be cleaved to form adenosine and homocysteine. (Gene Ontology, GO_0046498))
CTH, MPST (hydrogen sulfide biosynthetic process; The chemical reactions and pathways resulting in the formation of hydrogen sulfide, H2S. (Gene Ontology, GO_0070814))
AP2A1, CLTC, EGF, NFKB1, PDGFB, TGFB1 (regulation of hyaluronan biosynthetic process; Any process that modulates the frequency, rate or extent of hyaluronan biosynthetic process. (Gene Ontology, GO_1900125))
CDK6 (dedifferentiation; The process in which a specialized structure (cell, tissue or organ) loses structural or functional features that characterize it in the mature organism, or some other relatively stable phase of the organism's life history. Under certain conditions, these structures can revert back to the features of their ancestors. (Gene Ontology, GO_0043696))
BMP4, FGF10, FGFR2, RDH10, SPRY1, SPRY2 (bud elongation involved in lung branching; The process in which a bud in the lung grows out from the point where it is formed. (Gene Ontology, GO_0060449))
DFFA, GZMA (negative regulation of dna catabolic process; Any process that stops, prevents or reduces the frequency, rate or extent of DNA catabolic process. (Gene Ontology, GO_1903625))
GPX1, HSPA8, PARK7 (regulation of fibril organization; Any process that modulates the frequency, rate or extent of fibril organization. (Gene Ontology, GO_1902903))
FCER1A, SYK (regulation of interleukin-3 production; Any process that modulates the frequency, rate, or extent of interleukin-3 production. (Gene Ontology, GO_0032672))
DIS3L2 (polyuridylation-dependent mrna catabolic process; The chemical reactions and pathways resulting in the breakdown of a messenger RNA (mRNA) molecule, initiated by the enzymatic addition of a sequence of uridylyl residues (polyuridylation) at the 3' end of the target mRNA. (Gene Ontology, GO_1990074))
BMP4, BMP7, SHH, SULF1, WNT5A (regulation of prostatic bud formation; Any process that modulates the rate, frequency, or extent of prostatic bud formation, the morphogenetic process in which a region of the fetal urogenital sinus epithelium is specified to become the prostate, resulting in prostate bud outgrowth. (Gene Ontology, GO_0060685))
NFKB1 (negative regulation of interleukin-12 biosynthetic process; Any process that stops, prevents, or reduces the frequency, rate or extent of the chemical reactions and pathways resulting in the formation of interleukin-12. (Gene Ontology, GO_0045083))
DMRT2 (regulation of myotome development; Any process that modulates the frequency, rate or extent of myotome development. (Gene Ontology, GO_2000290))
PDGFRB (cell migration involved in metanephros development; The orderly movement of a cell from one site to another that will contribute to the progression of the metanephric kidney over time, from its formation to the mature organ. (Gene Ontology, GO_0035788))
ERCC1, KLF4, MYO1E (post-embryonic hemopoiesis; The stages of blood cell formation that take place after completion of embryonic development. (Gene Ontology, GO_0035166))
ADIPOQ, AGTR2, EGR1, PAX2, RET (positive regulation of metanephric glomerulus development; Any process that increases the rate, frequency or extent of metanephric glomerulus development, the progression of the metanephric glomerulus over time from its initial formation until its mature state. The metanephric glomerulus is a capillary tuft surrounded by Bowman's capsule in nephrons of the vertebrate kidney, or metanephros. (Gene Ontology, GO_0072300))
APBB1 (regulation of thymidylate synthase biosynthetic process; Any process that modulates the frequency, rate or extent of the chemical reactions and pathways resulting in the formation of the enzyme thymidylate synthase. (Gene Ontology, GO_0050758))
IFNL4, JAK2, OSM (tyrosine phosphorylation of stat1 protein; The process of introducing a phosphate group to a tyrosine residue of a Stat1 protein. (Gene Ontology, GO_0042508))

Collection: GO Biological Process Annotations 2015
